# dilated cardiomyopathy 1EE

Organism: Mus musculus
Source: Rat Genome Database disease ontology annotations
Evidence codes: IAGP association of genotype and phenotype; ISO sequence orthology

A dilated cardiomyopathy that has material basis in mutation in the MYH6 gene on chromosome 14q11.2.

Genes annotated directly (1):
- Myh6 (myosin, heavy polypeptide 6, cardiac muscle, alpha): IAGP from MouseDO; ISO from CTD; ISO from OMIM; 1 more

Identifier: DOID:0110453
Synonyms: CMD1EE
Parent terms: is a monogenic disease; is a dilated cardiomyopathy
